MAGEE2 (Homo sapiens): relations recorded in curated interaction databases

MAGEE2 interacts with ARIH1 (IntAct/BioGRID) [PMID 28514442, 33961781]; CDC5L (IntAct/BioGRID) [PMID 20467437]; MNAT1 (BioGRID) [PMID 25590999]; PCGF6 (BioGRID) [PMID 25590999]; PLD6 (IntAct/BioGRID) [PMID 28514442]; RNF123 (BioGRID) [PMID 29676528]; RNF166 (BioGRID) [PMID 25590999]; TRAF6 (BioGRID) [PMID 25590999]; TRIM31 (BioGRID) [PMID 25590999]; VIM (IntAct/BioGRID) [PMID 30021884].